Relations of Homo sapiens KCNAB2 in curated interaction databases, through Pathway Commons

KCNAB2 interacts with ALDOA (BioGRID) [PMID 26344197]; APP (IntAct) [PMID 32814053]; ATF2 (BIND) [PMID 15546613]; ATIC (BioGRID) [PMID 26344197]; ATXN1 (IntAct/BioGRID/HPRD) [PMID 16713569]; BAG6 (IntAct/BioGRID) [PMID 26496610]; BCOR (IntAct/BioGRID) [PMID 26496610]; CCAR2 (IntAct/BioGRID) [PMID 26186194, 28514442, 33961781]; CD4 (HPRD) [PMID 12893943]; CNTNAP2 (HPRD) [PMID 10624965]; DISC1 (IntAct) [PMID 31413325]; E2F1 (BIND) [PMID 11799066, 11799067, 15706352, 15731768]; E2F2 (BIND) [PMID 15706352]; E2F3 (BIND) [PMID 15706352]; E2F4 (BIND) [PMID 11799066, 11799067, 15525513, 15706352, 15782160, 15861133]; EGR2 (BIND) [PMID 11909874]; EGR3 (BIND) [PMID 11909874]; FBP1 (BioGRID) [PMID 32041737]; FOXM1 (BIND) [PMID 15654331]; GAPVD1 (BioGRID) [PMID 26186194]; GRIA2 (IntAct/BioGRID) [PMID 26496610]; HAO1 (IntAct/BioGRID) [PMID 26186194, 28514442, 33961781]; HDHD3 (BioGRID) [PMID 35831314]; HMGCS1 (BioGRID) [PMID 19953087]; HSF1 (BioGRID) [PMID 36339263].
KCNAB2 interacts with HTT (IntAct) [PMID 32814053]; JARID2 (BIND) [PMID 15542826]; JUN (BIND) [PMID 15546613]; KCNA1 (HPRD) [PMID 10624965]; KCNA10 (IntAct/BioGRID) [PMID 28514442, 33961781]; KCNA2 (IntAct/BioGRID/HPRD) [PMID 8636142, 10428084, 10624965, 21357749, 33961781]; KCNA3 (BioGRID) [PMID 35091471]; KCNA4 (BioGRID) [PMID 23390957, 33961781]; KCNA5 (IntAct/BioGRID) [PMID 23390957, 28514442, 33961781]; KCNA6 (IntAct/BioGRID) [PMID 26186194, 28514442, 33961781]; KCNAB1 (IntAct/BioGRID) [PMID 26186194, 28514442, 33961781]; KCNAB3 (IntAct/BioGRID) [PMID 26186194, 28514442, 33961781]; KDM5A (BIND) [PMID 15949438]; LCOR (IntAct) [PMID 35914814]; MAPT (IntAct) [PMID 32812023]; MBD1 (BIND) [PMID 14633992]; MECP2 (BIND) [PMID 14633992]; MED6 (BIND) [PMID 15808511]; MFAP4 (BioGRID) [PMID 33961781]; MRPL50 (IntAct/BioGRID) [PMID 26496610]; NASP (IntAct/BioGRID) [PMID 26496610]; NEDD4 (BioGRID) [PMID 19953087]; NEDD4L (BioGRID) [PMID 19953087]; NUTF2 (BioGRID) [PMID 26344197]; PARP1 (BIND) [PMID 15808511].
KCNAB2 interacts with PEX19 (BioGRID) [PMID 33961781]; POLR2A (BIND) [PMID 15899964]; PREP (BioGRID) [PMID 26344197]; PRKCZ (HPRD) [PMID 10477520]; PRKD2 (BioGRID) [PMID 30652415]; PTEN (BioGRID) [PMID 32249768]; RAB5B (IntAct/BioGRID) [PMID 26496610]; RB1 (BIND) [PMID 15949438]; RBL2 (BIND) [PMID 15525513, 15861133]; RHOBTB1 (BIND) [PMID 15949438]; RIGI (BioGRID) [PMID 32513696]; RPA1 (BioGRID) [PMID 24332808]; RPA2 (BioGRID) [PMID 24332808]; RPA3 (BioGRID) [PMID 24332808]; SIRT1 (BioGRID) [PMID 23390957]; SLC39A1 (HPRD) [PMID 10477520]; SLC39A2 (HPRD) [PMID 10477520]; SMARCA4 (BIND) [PMID 15780937]; SNX3 (IntAct/BioGRID) [PMID 26496610]; SPG11 (IntAct); SQSTM1 (HPRD) [PMID 12431995]; TAF1 (BIND) [PMID 15899964, 15988478]; THRA (BIND) [PMID 15808511]; TNNC2 (IntAct/BioGRID) [PMID 28514442, 33961781]; ZBTB33 (BIND) [PMID 15543138].
KCNAB2 interacts with ZNF281 (IntAct/BioGRID) [PMID 26496610].
KCNAB2 is in a complex with KCNA1 (CORUM) [PMID 11086297]; KCNA2 (CORUM) [PMID 11086297].